Organism: Mus musculus (genes given as human orthologs)
Source: ChEA3, literature ChIP-seq library
Content: genes bound by the factor in one published ChIP-seq study

Putative targets (159):
RHBG, SMS, MTRF1L, CAMKK1, SMPDL3A, ABI3, POU4F2, CAPN1, IGF1, GNG8, ADRA1D, MED29, IPO5, FIGN, P2RX5, CPD, QTRT1, CRTC2, PLXNA4, SCT, MTSS1, OTUD5, PDGFRB, MYH14, PDGFB,
FAM110D, UBA52, HS6ST1, ADGRG1, DYRK1B, PTGER2, CTDSP2, ERCC1, LIMS2, ARAP1, MAFB, ABCA7, B4GALNT1, ARL6IP5, LSAMP, TNIP2, VDAC1, SLC12A4, SYNC, MRGPRF, SH2B2, GAS2L1, TARBP2, ACTB, COL9A3,
PPP1R16A, BMP2K, ECE2, LMO2, SS18L1, PAX3, MMRN2, ITIH4, HES5, MEF2C, C2CD2L, SOD1, SLC41A3, SH3BP2, STXBP2, ITIH3, LAMP1, RXRA, GNAT1, PNPLA7, ASGR2, P4HA2, APOA1, HTRA1, SOX11,
PHF1, ALX4, ARF1, RSPH14, FGF21, ANK2, SLC17A7, SLC26A11, GATA5, CYC1, TVP23B, ARC, HERPUD1, IFITM1, NFKBIB, MYOM2, TMUB1, RAB11FIP5, CCDC120, MAPK12, ARL4D, HSD17B4, CHST1, TMCO6, TFF3,
IL5, TREX1, SIVA1, TMC8, S100A1, FCHSD1, ARID2, RNF31, FZD1, ARHGAP22, NRBP1, SLC25A22, RIBC2, ECE1, PDE2A, POU4F1, DAPK2, TNFRSF14, THBS3, KCNIP3, HRAS, YIPF1, RBSN, AIFM3, CRYM,
NR4A1, IRX5, FGF2, CDC25B, AGFG1, IGFBPL1, GNGT2, EP300, LHFPL6, CBLN3, FGF11, DNM1, TMEM54, SIRT5, ANKMY2, GNAS, RRM1, OBSL1, SSH2, CSTB, OLFM1, ADORA2B, MTA1, TRIM62, PCGF2,
PER2, SP1, RTL4, TOP1, DCLK3, L3MBTL4, ZBP1, MAG, ACSL4

Experiment (factor, PMID, method, cell type, species): THRA 23701648 CHIPSEQ CEREBELLUM MOUSE
